# ATHB13 (AT1G69780) (part 1 of 5)

Organism: Arabidopsis thaliana
Source: AGRIS AtRegNet

DAP-seq targets, PMID 27203113 (13444):
HPL1, MIR319a, MIR863, AT3G48380, AT5G62460, AT3G28580, emb1138, AT2G39130, LCR75, SHA1, AT5G43040, AT4G34960, SYP21, AT2G41160, AT5G32628, RAB8C, AT4G30790, AT5G52760, emb2734, MT2A, AT1G54095, AT4G18395, AT4G18425, AT5G03500, LATE,
HAI3, MPK17, AT2G14830, PSAK, AT2G33710, AAH, AT4G25160, SDG38, AT1G70280, AT1G15640, NAC105, CIP1, AT2G43590, AT2G04675, ATPI4K ALPHA, Lhca5, AT2G27390, IDD14, AT1G23350, AT1G18000, AT3G43880, AT5G28520, AT1G24577, AT3G28200, AT5G37890,
AT1G75870, AT3G44006, AT2G11880, RALFL31, CIPK3, AT3G29410, VIIIA, AT3G15470, AT4G22400, AT5G19340, MDP40, AT2G20320, PSB28, BAG1, HEMG2, GDPD3, AT5G43120, AT1G48625, LCR3, EDA35, AT1G49230, AT2G10970, PUT2, AT5G41660, AT2G20950,
UND, AT4G19750, CSLA14, AT2G37035, ERF5, AT1G25480, DIP2, AT5G39995, AT1G56670, AT5G27700, MEE8, IPK2BETA, AT1G57670, AT5G47060, AT3G05410, AT1G51900, AT1G10690, AT1G47705, AT1G29179, dNK, AT1G56605, AT4G01890, AT3G30380, AT1G60160, PUCHI,
AT3G55720, AT5G16110, YSL5, AT3G22040, AT1G33090, MAP70-1, AT1G67010, AT3G52700, AT5G27770, AT1G52155, AT5G36900, AT5G11220, AT5G01380, AT3G47380, AT5G19250, PnsB3, AT5G31787, AT2G43340, HA2, AT1G16950, XYP2, SOG1, GATL6, PBP1, AT4G38900,
CBF2, AT5G60720, AT3G56408, GPAT8, AT3G33565, AT5G16920, AT2G40745, AT3G43020, AT5G36130, LCR38, AT2G11640, UBC37, AT5G35688, HB-2, AT4G16140, SNRK2.1, AT5G11910, AT5G11240, GGPS4, AT3G50808, AT1G75060, AT1G26550, NAC049, AT1G26558, AT5G05280,
AT4G03420, WRKY59, AT1G45010, ATJ6, AT2G14690, AT1G34440, ACA1, AT1G44760, AT5G43930, ABCB17, AT1G07485, LCR42, AT2G27660, AT5G28450, B70, AT3G31980, AT3G10980, ABCB7, UGD2, AT5G14690, HCF136, AT4G14990, AT1G36105, DCL3, MIR173,
AT1G61100, CER2, PROPEP6, RABC2A, AT5G23460, CYP89A6, ATMS1, AT2G42885, AT3G56280, AT4G36550, VDAC5, AT5G01660, AT1G58590, AT5G26015, AT1G46840, OBP3, AT2G31490, ATCRT1, AT1G34400, AT2G18690, AT4G00960, AT1G31720, AT5G28785, PPCK2, AT1G13850,
AT2G07290, DDF1, AT3G53400, IDD5, AT2G29970, AT5G20660, EXO70H7, AT5G45973, AT3G04010, CPK30, AT3G46904, AT3G08790, AT1G42655, AT3G56230, SBT4.12, MYB47, AT3G23840, AT5G44894, EMB25, PARVUS, AT2G27420, AT2G25690, HSFA7A, AT1G32700, TBL3,
arpc2b, AT3G22570, XIG, AT2G25790, AT1G65000, AT5G19170, NUDX13, PSAE-1, AT5G26130, PYD1, AT5G38314, AT5G03660, GATL10, AT5G24070, AT5G49770, NAC1, LCR32, HS1, DNMT2, CDKB1;2, AT4G12520, AT2G35480, KAN, PDIL1-3, AT3G48180,
AT5G56100, AT3G43830, CAT2, AT2G33180, AT3G29572, ABI1, WDR5a, PIP2;5, AT4G22785, AT5G07770, AT3G05602, AT1G36100, AT1G76190, AT4G35380, AT2G31560, AT5G57460, AT4G10620, PERK4, AT5G10780, SUFE2, CYP96A15, SPH1, AT1G48070, AT3G29033, AT3G28705,
FBH4, AT2G01810, AT3G15518, AT5G06350, AT1G72250, AT5G44440, MIF1, AT2G33350, AT2G42990, ALDH7B4, AT1G27290, AT3G51950, AT3G53430, SOS3, AL3, AT1G35146, AT3G51050, AT1G76770, AT1G54670, SWEET1, AT4G13992, CCL, AT1G60690, 4CL8, AT1G72080,
MAPKKK18, AT4G13180, AT3G23850, AT4G19633, AT5G45730, SUVR5, AT4G32020, AT1G66010, TPS5, HA3, CML23, ELF4, scpl20, AT5G54400, AT1G05990, CLE26, BT1, AT4G27450, HSD2, AT5G45580, LTP6, TRM19, AT5G27730, SULTR3;1, AT1G37162,
AT5G27690, AT4G21363, AT1G75090, JAL31, AT1G29010, AT2G28870, AT3G58730, CYP709B2, EXL2, AT3G44262, AT2G36724, GSTU4, AT2G42170, AT5G62620, AT4G12260, AT3G28410, AT5G44630, AT3G20030, AT1G27135, AT4G04360, AT2G32340, AT1G07450, AT5G39850, MYB64, AT5G61970,
AT5G64120, AT5G28545, AT1G29720, RAN4, AT2G03370, AT3G07460, AT2G05580, AT3G03880, AT1G34530, AT1G29980, WRKY61, ELF5A-1, AT4G14548, AT1G78095, PGLCT, AT3G52490, AT2G35910, AT1G35120, AT4G32970, AT4G06525, AT2G03920, AT4G06572, AT1G28570, AT1G23960, AT2G20230,
AT5G05310, AT1G33190, AT3G61670, AT5G39000, AT3G24780, AT4G03580, AT1G53430, AT2G37470, AT3G15240, AT1G44180, BME3, AT5G43920, AT1G69190, AT3G12730, AT2G31110, AT2G15815, GLP6, RLP35, AT1G57710, AT3G16510, AT5G17000, AT5G53670, SPPL4, WOX7, AT2G28660,
IPT2, AT4G00891, AT1G61900, PAA1, AT2G44210, LSM1A, AT2G26680, AT1G21010, ATCSLB05, CCT, MDAR4, WRKY28, AT3G61840, FLA16, AT5G38710, ABCG8, HB31, WIN1, AT5G07710, AT2G01175, AT2G35070, LTP, FUT11, AT5G42785, AT1G50290,
AT5G51500, PLAT3, AT5G19500, AT1G70880, AT5G17350, AT5G58410, CRK36, LOG6, AT5G55870, AT4G31230, AT5G42640, P4H13, AT3G19055, LAC17, PIP5K1, AT5G32060, AT1G80580, AT2G39300, AT4G35785, AT5G28260, AT3G14840, BRS1, SPA3, AT3G47240, IPP1,
TBL9, AT2G10830, RXF26, RIPK, AT4G10940, WPP2, ACT8, AT5G46325, AT1G64910, AT1G11920, AT5G52710, AT5G10946, AT1G49800, GRF3, TPPJ, AT5G07685, TCP10, AT1G54700, AT1G70120, CAL, TBL19, AT3G06620, AT1G31310, SRO3, AT4G25780,
AT4G39670, AT2G32310, SHB1, UBC23, AT4G15860, AT1G28600, SDH4, TAO1, AT1G14450, AT4G17670, AT1G09500, AT4G24140, TIR1, AT4G20250, AT1G26400, FAR7, GA3OX1, AT5G10620, AT4G10890, AT3G17430, AT1G49310, CCD7, HSP90.1, SNG1, RTFL1,
AT1G02952, AT5G47000, AT3G57310, AT2G39210, AT1G10110, LBD15, TBL27, AT4G35837, AT5G15660, HAT14, RPC14, AT2G04130, AT2G26240, AT5G15546, AL6, scpl10, AT2G15029, AT5G57123, OPR2, AT3G22410, AT2G33707, RSL1, GBF6, AT2G19160, AT2G19880,
LAC7, AT4G29103, AT1G04720, ARF19, OTP81, GAPC2, AT4G09630, AT5G10020, MYB107, AT1G78780, RAC2, AT3G30247, AT4G26255, CYP71B14, AT4G15160, AT3G12930, AT2G22530, AT3G22550, AT2G13160, AT1G75340, AT1G35710, AT1G16670, AT2G01240, RFO1, AT2G40995,
AT1G66245, AT5G61605, AT5G27900, AT3G29240, AT1G64142, SBT4.13, AT1G54460, AT1G30260, AT5G57040, AT4G00225, AT3G53010, EPC1, AT1G08750, PPR40, AT4G10860, SVL1, RABA5d, RECQL2, AT2G05450, AT5G37030, AT2G26230, BLH3, RAP, AT2G29679, PUM11,
scpl48, AT1G24480, AT4G35025, AT1G12490, AT1G48698, AT5G67385, ILR2, GNC, AT5G55505, DRB3, AT5G33270, bZIP58, AT1G43820, AT4G04077, AT5G22480, PDV1, AT1G69680, AT1G44740, AT1G32360, AT5G08450, ETR2, CAX2, AT4G03813, AT2G14550, AT3G28520,
AT5G08010, CSLB03, FVE, AT4G24200, NF-YA9, BGLU5, ACAT2, AT4G04423, AT1G21060, AT3G11600, AT2G27935, TRM4, ASE1, AT4G21500, TINY2, AT1G22470, AT4G05510, AT5G09462, CYP705A20, GLX2-4, MIR166a, AT5G35200, AT3G29252, AT5G01712, AT5G44900,
AT2G15260, AT2G18070, AT2G36860, ACS, AT2G37020, AT3G23645, AT3G42656, AT5G24580, ZIP8, NRPB6B, LAX3, TTG1, AT5G19095, AT3G09375, XRN2, AT5G50050, AT5G20950, AT1G34320, AT4G25370, CRLK1, AT4G29610, AT5G51812, AT3G30200, PHB4, AT3G16330,
AT1G21327, LCR72, AT1G23201, AAS, AT3G07215, AT5G14940, AT4G23760, AT4G13680, AT2G01818, AT5G25820, PLAT1, AT4G07340, AT5G65340, AT4G00840, AT3G29032, PIRL9, AT2G01310, AT5G16900, AT4G20220, ATP5, PID2, AT1G69080, CYP707A1, AT1G43770, ACO2,
AT1G52870, NF-YA4, AT2G32140, AT2G46490, BSK1, AT2G30220, AT1G51210, J20, AT5G47480, AT5G57400, KCS10, AT2G28400, AT3G01880, WIN2, BRH1, AT4G09790, AT3G27600, AT5G35780, AT5G28500, CID3, CYP705A1, GH9B1, ATI2, GAMMA-TIP, IDA,
MSI3, AT1G64600, AT4G35670, AT4G19510, AT4G26130, AT4G35080, AT2G13126, AT1G70640, AT5G50801, ATOBGM, AT4G24652, AT1G59835, RIN4, AT5G53830, PAP23, TSC10B, AT3G32047, MEE44, AT3G04997, AT3G08820, AT4G30060, NDB2, HEC1, ACS6, AT3G43583,
AT1G35270, AT3G10015, AT4G09647, AT2G23171, SDR2, AT5G11080, AT5G54040, FBS2, APT5, AT1G77290, ELI3-1, scpl31, AT1G50732, AT1G07300, ARI3, AT3G53690, AT5G35802, MYB105, IRT1, AT1G47340, AT4G26020, AT1G69572, AT1G14549, CYP96A4, AT3G43840,
MRU1, AT3G28440, AT2G30350, AT5G51790, AT3G26870, AT1G09730, AT1G24220, AT1G78882, AT4G10480, AT4G32924, AT5G33070, AT2G17540, AT5G14370, AT2G36930, AT3G55700, AT5G02760, AT2G05845, AT2G19650, AT3G25495, CRK10, emb1211, CYP71A19, AT3G46110, SIP1A, AT4G05590,
AT5G62720, AT5G01365, PRE5, AT3G44740, AT5G17010, AT3G51940, AT1G28100, bZIP7, AT3G28660, VHA-E3, AT3G45248, CDPK9, AT4G10910, MYB33, AT3G50610, CP1, AT3G57950, AT2G24761, BGAL15, AT5G44570, NGA3, ML4, HB-3, CAK4, AT2G27229,
WRKY15, CRK39, KOR2, AT5G24480, EMB3113, AT5G62420, AT3G21600, AT3G13160, AT1G55270, AT3G30510, pPLAIIIbeta, AT4G07945, LON4, AT3G51200, AT4G36170, AT5G35912, AT1G73740, AT1G51175, AT5G31804, MYBR1, AT1G11440, AT1G04680, ATC, LCR7, AUG4,
KDR, AT5G35698, VTC5, MSS1, AT4G36860, CRCK3, GPAT3, ARK2, VEL2, JAZ1, AT1G47813, AT3G25750, FAS2, AT4G21920, AT2G16620, ROXY1, AT1G13830, emb2204, Erv1, AT2G16990, RIP2, AT3G32240, AT1G50650, AT5G38020, AT5G37440,
MAP65-1, AT4G36980, AT5G38160, AT5G49280, YUC9, AT2G01260, AT2G23720, AT4G26650, AT4G05594, CYP71B21, AT3G10180, AT5G28285, AT1G27250, AT1G59453, IDL3, DWF4, ACA9, AT5G22150, AT1G01300, AT4G12990, AT1G52810, MYC3, AT3G62570, AT3G61370, DCP2,
UMAMIT22, AT1G80120, AT1G28815, AT1G36650, AT3G61962, SCRL24, PUB15, ATL8, TUB8, AT3G04920, AT2G41000, AT3G11760, PI4K GAMMA 7, APRL6, PER64, AT5G55140, AT3G45555, AT4G08056, AT2G20597, XND1, AT4G13968, AT3G09830, AT5G32440, AT5G64552, NADP-ME3,
PIL1, GA20OX1, AT2G19360, ERD5, MO1, XIP1, AT5G35120, AT4G25020, AT5G28700, AT3G53235, AT3G18430, PUB22, AT2G28605, AT5G28927, AT2G04115, AT1G35170, COPT3, AT2G38710, AT1G12180, AT4G08956, AT5G03110, AT2G28360, ABCB18, AT5G37940, AT1G79120,
AT5G08520, SIGE, AT3G48346, AT2G16610, CRCK2, AT4G32375, AT3G31367, AT2G34200, AT1G51440, AT2G01580, BGLU28, AT5G39470, RABA2c, MES4, EOL2, AT5G27280, AT1G70390, AT3G14880, PGSIP1, AT1G42450, AT4G19450, AT1G29780, RK1, SRF2, ARFB1B,
NF-YC8, AT2G20210, AT2G05430, AT5G09672, AT4G35030, AT5G64380, CYP706A2, AT1G06120, ARR4, DOF4.4, HDT4, AT4G02920, AT2G23910, AT2G27320, AT1G60783, AT3G08650, AT2G36255, AT2G46535, AT3G28230, AT2G25697, AT3G46370, AT2G32275, AT4G08867, AT2G35260, AT2G39420,
UPL2, AT2G33780, AT3G13240, YUC5, AT4G03590, WAG1, AT5G12050, NAC071, AT5G44770, TT7, RIC6, AT2G06910, ARL2, FH4, LEA3, AT2G43261, AT3G59000, AT2G22620, AT5G43065, REV, ACDO1, AT3G16432, AT3G26110, WOX12, AT5G53140,
AT4G25030, AT1G53440, AT1G60095, FAC1, AT3G20620, AT1G10657, ABCB9, AT1G60460, NRPC2, AT2G06090, AT3G42870, AT1G48660, AT5G65166, AT5G65360, NAC012, AT1G35220, AT1G33290, CSLC6, WRKY40, CYCB2;3, AT1G68030, AT3G54270, AT5G46600, AT1G73325, AT1G67760,
AT1G51355, AT1G75740, AT1G28310, HAB2, AT3G10116, AT4G18030, AT3G17350, PUM4, AT2G05090, IAA11, AT2G43880, AT5G52390, AT1G23000, ATHB13, AT4G08110, AT5G57510, SP1L3, AT3G07660, sks11, AT3G15690, TOPP6, GulLO5, AT2G26520, AT5G59490, LAC2,
AT4G02360, AT5G03640, PAO2, AT2G20613, AT4G35690, AT1G21810, ASG5, scpl50, AT5G51520, AT4G11945, ABCG4, PHT1;4, AT3G51410, PEL1, AT5G33420, ATAF2, AT4G17960, AT1G68430, PDLP8, TRM12, SULTR1;2, KNAT2, AT4G18840, PUB39, VPS26B,
NSP2, AT4G03745, AT5G47390, HIRA, CKX5, AT1G36570, AT5G58390, AT3G46690, AT1G26916, AT4G39900, AT1G36950, AT4G09830, AT5G45630, AT1G70150, AT3G60050, AT5G54540, MIR826a, AT1G08760, AT5G27882, SNRK2.3, AT2G46787, AT1G70944, AT2G04810, PLDDELTA, AT1G68570,
AT1G61490, SKU5, AT5G23950, AT4G29710, KASI, AT3G05110, MIR319c, AT3G51057, AT5G36300, AT4G23870, iqd9, AT1G71450, AT2G25482, AT1G21470, SRF6, AT3G03230, AT3G63320, AT3G44510, SIGC, AT3G61900, AT5G53750, DGK2, BRL3, PGY2, AT3G43005,
emb1997, AT2G02720, AT3G13857, AT2G25830, AT1G30870, AT1G65295, AT5G60980, AT1G47606, AT1G18130, AT3G29152, AT4G14730, SRC2, AT1G11410, AT4G37700, AT5G37351, AT4G00420, GSL04, AT1G76610, AT5G64400, DOX1, DIN2, AT3G62040, AT1G52440, AT3G48950, LOV1,
MIR167d, VLN1, AT5G21110, AGL20, LOG9, AT5G53780, INO, AT3G47920, AT5G28642, BFT, CYP705A24, HP6, AT2G38010, CM1, AT1G48510, EDA2, AT5G28662, AT3G04545, AT2G02620, AT1G35700, AT5G27967, ARLA1C, AT5G14360, AT2G13463, AT1G69450,
AT3G54804, CYTC-2, ANAC026, ERMO2, AT3G27327, AT2G12408, MYB27, AT2G28940, AT5G30440, AT1G43040, AT4G21445, CPD, NRS/ER, AT1G76460, DHDPS2, AT3G27283, HB24, ABCG35, UNE10, AT3G31023, AT1G20530, AT3G28500, AT4G13500, IVD, AT3G29768,
AT1G43900, AT1G62760, AT3G43546, AT3G56200, AT5G11680, AT1G26730, AT1G47880, CAS1, AT1G30470, AT5G16220, GH9B15, AT5G44555, AT1G54740, AT3G45330, AT5G22270, MIR778, AT5G21105, IBM1, AT2G46220, M17, AT5G60460, AT1G45140, ERD7, AT5G37380, AT1G12570,
PAB5, AT5G33406, AT5G28210, AT2G41980, AT2G01510, AT5G01200, AT3G53965, BEH3, PDLP3, PBS2, AT5G56240, AT2G18530, AT2G03240, AT2G37910, AT4G31351, MK, AT4G08340, AT1G17495, AT4G31470, AT5G35970, RIC3, AT1G11360, PUM18, ECT5, AT1G69760,
AT5G61510, AT1G64590, EDA5, MES10, AT2G16490, AT4G05556, AT3G07310, MES1, CYCB1;4, GATA16, AT3G21690, UBC8, HIT1, PRXCA, AT4G39580, AT1G47317, MAKR6, HEXO2, AT5G42930, FIS1B, UMAMIT38, AT4G15690, AT5G57790, AT2G39975, AT1G29600,
AT3G58260, AT2G36854, AT1G27565, AT5G08240, AT5G45120, AT4G34065, UGT78D1, ABCI7, AT2G05540, AT3G29618, INP1, AT4G11320, AT2G26730, AT2G10253, HSP81-2, AT5G18320, CYP705A12, AT1G10538, AT5G56890, AT4G18940, AT5G55180, HK5, AT1G29850, EMB269, AT5G25420,
AT2G29654, AT5G28143, AT1G36185, AT1G32630, AT3G23160, AT4G24110, AT3G50340, AT2G23090, AT4G39672, AT3G32904, AT1G68230, NIP3;1, MYB23, AMT1;3, AT3G32021, AT2G10237, SPL14, AT2G22155, AT4G01110, AT3G28295, CIPK9, AT5G37000, AT5G44360, AT3G42712, AT1G34270,
AT1G53210, AT5G09975, AT3G29762, AT2G14730, FLP1, AT1G33743, RIC4, AT4G37100, AT2G26810, AT2G23300, AT1G52560, AT3G13560, AT5G09876, AT5G53100, AT5G28405, AT1G26690, AT2G05280, NRT2:1, AT4G08360, bZIP4, GRX480, AT1G25988, AT1G10120, AT4G13215, AT2G15910,
UTR3, AT3G25716, AT3G49930, AT4G15061, AT4G02540, AT4G22610, SSL1, NAK, AT1G77600, AT5G53920, AT1G12190, AT1G79720, AT5G04960, EXPA22, AT4G01280, AT5G04020, AT2G28490, AT1G56242, AT3G16555, AT1G70420, AT4G07390, TBL10, AT3G27809, GL3, AT1G17830,
AT4G15430, AT3G45275, SAC8, LCR45, BAM3, MYB7, NAC007, EMB1030, AT1G30990, AT4G16490, XTH29, AT1G28307, AT5G36226, AT2G24513, XLG1, AT3G43580, AT4G14105, CYP71A20, AT3G14540, SHH1, ARP6, AT5G44572, IAR3, AT2G21830, ARR6,
SPL12, AT3G26450, AT1G54985, ATS, AT5G46875, p24delta5, AT5G01215, AT3G17230, AT5G28497, AT2G11166, AT5G28937, MRE11, AT3G49800, YDA, PHT4;2, AT3G56880, AT3G23940, OLEO4, CRR2, ATMAP65-6, CAM1, AT2G41250, AT1G14240, AT3G15760, AT4G29090,
MIR399c, AT5G12220, AT4G21215, AT5G60670, UCL1, PDLP2, SULTR3;2, AT4G01515, AT1G24250, AT4G23740, AT4G20730, AT1G17940, GLR2.1, TEL1, AT1G12080, AT1G17080, AT4G08530, AT2G26210, KCS3, AT4G02190, AT4G27810, BMY3, LAC16, AT1G33950, AT3G49744,
CYCD1;1, AT1G50380, AT3G26050, AT5G32630, AT3G05920, AT4G08680, AT1G26911, AT1G34160, MIR162b, AT2G15170, AT1G49952, MLO2, CLC-B, AT3G48450, AT1G11620, NAC045, AT3G14205, AT1G31875, AT1G27570, AT1G35210, AMR1, AT3G30335, AGL81, NDPK1, AT4G08485,
AT5G45475, NF-YB7, AT3G06125, AT2G40360, AT5G16567, MIR169e, CHL, AT1G42960, AT3G27490, AT1G73600, NFU2, AT4G18060, TET13, AT2G15025, PUP5, AT3G59710, ZCF61, AT3G14710, MYB50, AT4G17512, AT3G56030, LOB, AT1G44510, PYK10, AT1G64380,
AT3G61270, AT1G01630, SCRL19, GSTU6, PDF2.5, COBL7, AT4G15520, AT1G64140, AT4G22170, AT3G15536, RTFL16, AT4G06498, AT1G30690, AT4G31510, AT1G33811, AT1G04200, AT1G76840, BRC1, LARP1c, AT3G20015, CPK16, GAD3, MYB0, KCS9, AT1G61740,
AT5G64341, AT1G61030, AT1G33370, ABCI8, UNE17, UCC2, AT1G66480, AT3G06090, AT5G13660, GRF11, AT5G28053, AT4G07524, DAF1, AT5G36937, AT3G56760, AT3G23910, AT3G30730, AT3G51020, HB-7, AT1G57580, AT1G35461, AT1G73120, ARF1A1C, LBD13, PRPL35,
AT4G03570, AT4G27660, AT4G04632, AT3G59210, TBL38, AT4G09950, CYP705A21, JAZ6, AT3G19045, AT2G24615, AT1G43005, ERF14, AT5G19473, AT1G61160, EPF2, HEMD, AT3G24080, AT2G28480, AGP14, AT2G34080, AT5G60320, AT1G77800, AT3G27210, AT5G03120, LCR48,
UBP3, cycp3;1, AT1G50210, AT5G08760, MUR1, GolS4, ZFP5, UMAMIT14, AT5G02460, AT1G41860, AT1G03520, FdC2, AT2G36950, AT1G08940, AGL104, AT3G48540, CRF4, SCRL18, SLP3, AT1G11660, SIAR1, AT1G65170, AT2G40570, AT2G09953, AT3G27570,
AT1G24300, CcdA, AT5G48020, AT5G67411, ER, PMT1, MYB10, AT2G14190, AT3G44060, AT3G59730, MYB66, AT5G16030, AT2G28310, AT3G06670, AT1G78210, GT72B1, MIF3, RBL1, AT5G45910, AT2G06906, AT3G49300, AT2G32885, SCPL9, AT1G34230, CCB3,
AT3G53950, CLV3, AT5G61345, SPA2, AT-HSFA5, AT2G03934, AT3G52800, AT3G15980, AGD13, AT2G40820, MLP34, AT3G20150, AT1G63420, AT5G35710, MYB1, ABCG30, AT5G33715, AT4G15000, AT1G44120, AT2G18850, AT2G35382, LHW, AT3G06962, AT2G18590, AT5G28824,
AT1G11265, AT2G17115, CXE17, AT5G07322, AT3G27610, AT3G50120, NTMC2T6.2, AT4G36530, AT3G23470, AT2G14900, OVA4, ATSPS4F, LAZ5, AT2G36090, AT3G30836, PUB25, UGT78D3, IGMT1, CYP78A7, AT5G61190, AT3G01810, BZIP61, AT4G17700, AT5G51800, AT5G33253,
AT3G07540, AT2G31700, AT5G18460, CYP38, AT3G46700, PER1, AT3G22415, AT1G09440, ADF9, AT4G13955, MAPKKK19, AT1G67820, EIF3C, AT3G31317, CLA1, HMA4, AT2G23780, emb1187, AT3G24517, IPT8, AT2G07620, EXO70A1, UBQ14, PLDGAMMA1, AT1G05270,
MUR4, AT1G52130, AT1G69430, AT1G10417, AAP6, ABCG13, SMZ, AT2G03958, OCT2, RAX2, AT3G28870, AT1G67250, SQP2, AT4G11450, LSH9, AT1G49900, AT1G67148, AT5G13070, AT5G52140, SEP1, AT5G20050, AT5G63410, AT2G25640, AT5G56460, LAX1,
AT1G44060, PI, AT3G24216, PP2-A7, AT3G50840, MEMB11, AT5G42146, AT1G01490, CID8, AT2G32415, AT4G10490, AT1G69050, LOX6, CYP71A13, AT5G06490, AT4G19420, AT2G47050, TLP2, AT2G32110, AT5G34925, AT5G02640, AT3G58130, AT5G10350, AT1G80250, BIR6,
AT3G11590, AT1G02350, AT5G27530, NLP7, AT2G14115, AT5G11940, AT5G19580, MIR396b, ABCF1, AT2G32360, AGO7, PDLP6, AT3G30724, AT2G38790, AT3G14560, XPO1A, LCR11, AT3G58760, CDPK2, AT4G23432, AT3G54580, CCR1, RD22, FAR5, JAZ5,
AT5G45310, AT1G26797, AT1G70040, AT2G34010, AT1G78410, AT2G13840, AT4G06744, PDX1.2, CRF1, UGT73B2, UBP19, AT5G38760, AT5G61590, ESR1, AT4G09070, AT1G68470, HON4, FUS6, CYP706A1, ABCG17, AT5G17610, NPC3, LBD33, AT5G28641, ABF2,
PRORP2, AT2G30810, AT1G67910, AT3G56590, AT5G23830, APC10, AT5G62750, AT5G05350, BBX21, AT3G01085, AT5G49700, AT5G28919, RTFL7, AT2G12650, AT3G06142, AT3G30885, AT5G28750, AT2G42470, AT2G31271, RCI2B, SKP2B, AT1G63340, AT5G44574, AT2G15010, SPL,
GONST4, AT2G14350, QUL2, ATG8F, AT3G51660, TPPI, SK13, AT5G54661, AT2G32905, AT2G14090, CRF10, AT4G16105, ANN6, AT1G35190, ABCB2, AT2G30550, AT1G23240, AT1G54660, AT1G74010, AT5G04830, emb1067, ABCA2, LCR81, AT1G76660, AT3G27540,
AGC2-1, AT5G35890, AT1G03210, AT5G60400, AT3G59890, DML2, AT3G56260, AT1G61795, AT3G23175, AT4G01860, AT5G35450, GH9B10, TOM20-3, NDPK2, AT5G40270, AT3G58640, ICS2, AT2G05310, CAX5, WRKY47, AT4G06688, LBD16, AT1G60150, AT5G26300, AT3G43730,
D27, AT5G32975, AT5G26150, AT3G60520, AT5G19970, AT2G20740, AT4G16630, AT4G29700, POK1, AT5G28470, FIB4, AT3G07570, AT5G43745, AT2G03770, AT5G23027, AT5G56480, AT2G43580, AT5G28525, RAP2.7, AT1G53345, SGP1, RAP2.2, AT1G36580, NIK2, ACC1,
AT2G26450, AT3G44950, SCPL32, AT5G48210, AT4G04990, AT3G50720, AT4G10030, AT1G14960, WRKY29, AT5G57230, AT3G06210, AT4G10320, AT1G20240, APS1, AT5G43710, GrxC5, DBP1, AT5G06990, WRKY12, GL22, PIF4, EML2, AT5G26100, AT5G55131, AT1G36730,
AT1G17780, AT1G62370, AT2G04190, AT1G26800, ATHB-15, AT1G13380, AT3G62110, NOF1, CNGC17, AT5G19875, AT5G18900, OXS2, XTH15, AT1G44970, RBL12, AT5G44410, ERF1, AT1G26370, AT3G28223, AT3G30330, AT4G23493, emb1579, AT5G44255, AT5G50020, AT1G26940,
AT4G17612, HDG10, AT5G60700, MIR866, AT1G69160, ARF21, PUB26, SUVR4, AT5G44990, AT4G04957, GALS1, AT4G32475, AT1G06510, NUDX15, AT1G72550, AT1G02990, AT2G05780, ckl4, LSM1B, AT1G70010, UGT84A2, HVA22C, AT3G33009, AT5G32610, SRP3,
AT5G23430, bZIP19, AT4G04960, AT1G32390, AT5G40450, AT4G36988, AT2G23067, CYCA1;2, AT5G17370, AT3G42570, CAM6, GRP5, AT4G27415, AT1G47389, AT4G04745, ZFN2, AT2G10256, CDPK19, XTH30, SWEET4, STIPL1, FLA3, AT2G35820, PR5K, AT1G09640,
ZTL, IAA2, GSTU12, ANAC087, AT5G45240, AT3G19274, AT3G50810, AT1G67150, AT5G64401, MAB1, AT3G28590, AT2G20100, AT1G47278, AT1G47910, AT5G35339, AT1G52950, AT2G20080, AT3G21755, AT1G73850, AT4G10170, BGLU47, MYB115, AT2G39360, AT4G01516, AT3G45955,
AT5G24210, AHL1, SHM6, AT5G46025, RABG3c, AT1G08230, AT4G05584, CHX9, AT5G56840, AT2G47360, AT2G13770, AT4G17280, AT3G53930, STP2, AT3G42545, AT5G28715, AT5G15200, AT5G14840, MIR407, AT3G21805, AT1G32040, AT1G12600, ATCSLA09, AT1G27921, AT5G42635,
AT5G48110, AT3G09040, AMT1;2, AT5G24879, AT2G37610, AT2G23020, AT2G23790, NAM, AT3G28680, PGR5-LIKE A, AT5G59020, AT3G44205, LCR24, NF-YA8, SCRL16, AT3G05165, AT5G66985, AT2G24960, AT4G02840, AT5G57830, AT5G17440, AT5G07400, BGLU16, Cand8, AT1G44835,
CYP708A2, PP2-B15, AT2G16270, XRCC2, AT1G49570, AT1G29670, AT3G55410, EIN2, OTP85, CSLG1, AT2G21420, AT5G37478, AT4G10895, AT4G08395, LEA7, DML1, AT2G40720, AT2G27240, AT5G37730, CSA1, AT5G13560, ZFP2, AT1G70360, GH9C1, EDA31,
AT2G04045, AT1G55840, LEJ2, AT2G35920, AT1G58420, AT2G07110, AT1G11670, AT3G53630, AT2G22340, GR1, AT3G52742, AT3G42440, AT4G29276, ERF8, MYB26, AT1G13970, CNX3, AT4G17790, BETA-OHASE 1, AT5G16100, AT3G45245, AT4G34660, AT5G42232, AT1G55700, MYB119,
CNX7, AT2G40250, AT3G28270, AGP31, AT5G04781, TPS21, MEE23, SCRL1, GFA2, AT1G31030, MEE66, PIRL3, LACS2, AT4G13580, PPCK1, DOF4.7, ATG2, AT1G58150, AT4G08780, MIR829, AT2G35743, EXO70H3, AT1G22170, NIA2, AT5G28910,
MIR160a, AT1G63840, AT1G75230, OMTF3, AT5G35738, AT1G42580, PR1, BLH11, ACA2, MIR405a, AGP16, MYB51, AT1G77820, AT4G08871, AT3G55960, AT1G75590, AT3G42450, AT3G29830, AT4G38340, CYP5, AT4G18340, MBD7, AT1G52100, MYB53, BEL10,
AT5G46890, AT1G36520, AT5G22760, GHS1, SOT7, DIS1, AT5G23100, ZAR1, PSAH2, AT3G21680, AT3G28193, AT1G52615, AT4G32175, AGL91, AT3G13432, AT1G51035, AT2G36940, UBC9, AT1G33430, PAI2, BCAT-2, AT1G54010, UGT73C6, AT5G28052, AT4G01335,
cwINV6, AT1G72430, AT3G52460, AT1G33530, AT1G03220, ARCK1, LNG1, STT3A, FLC, AT5G17600, AT5G61660, AT3G29205, AT5G27330, ACA3, ARF20, HB2, AT1G14640, AT4G34975, HDK, AT3G53740, CIP7, ZIGA4, AT1G58460, AT4G11670, AT3G23420,
AT5G57345, NAP1;3, AT3G20885, VPS9A, AT5G57391, AT2G28580, AT2G35470, IPT3, AT1G36140, TT4, SULTR3;5, BSU1, AT5G26220, AT4G11430, EXPA9, TLL1, PYR1, AT3G07350, AT5G35965, AT5G25955, AT4G10290, ETFBETA, AT1G47530, NF-YA5, AT2G05632,
AT5G52820, AT1G21140, AGL21, GLR3.6, AT3G29787, SOM, AT4G11170, ARASP, NRT2.4, TBL34, sks10, AT1G43180, MURE, AT3G54740, SPS2F, AT3G43572, NCED6, AT5G46190, AT3G01310, AT5G07430, AT2G15292, AT3G16060, AT5G41265, AT5G42680, TTL1,
AT3G15358, AT3G18300, ALY2, NIMIN-2, AT5G26350, AT5G52070, AT4G07950, AT3G17155, AT3G14920, AT2G40980, BGAL4, AT4G04293, AT1G56270, HEB2, AT1G63010, AT4G22720, MRN1, AT2G42660, AT1G62975, AT5G35960, AT5G32540, AT5G07940, AT1G52390, AT2G30930, FLA18,
SHT, AT4G32240, HUA1, ATK3, AT1G45150, AT1G35930, RECQ4A, AT4G26630, AT2G44370, AT4G09190, VSP1, PRP4, SEP2, AT3G46400, TBL41, UGT73C1, AT2G04170, AT3G62907, LCR59, AT5G09430, AT3G46600, AT1G19600, AT2G03510, WIT2, AT1G67780,
AT3G28830, AT1G55230, AT5G59350, AT1G73400, ARI14, AT1G05120, AT5G62580, MIR397b, CYTC-1, AT5G53960, EXPA7, AT3G19360, AT3G44780, AT2G26190, AT3G55840, TIM9, AT1G71235, AT3G48237, AT3G32980, AT1G72510, AT5G09463, AT1G47790, AGP26, AT3G04854, LYK3,
AT5G35914, AT2G40630, MYB104, AT2G04042, BSL3, ATDOF4.2, NAGS1, AT2G41750, AT1G42590, CYP94C1, AT3G13410, AT2G30270, AT5G47420, AT5G58510, AT2G23093, AT3G26700, TOR, ATG13, AT2G07520, AT3G25990, AT5G29624, AT2G15540, AT3G01329, AT4G07786, AT5G51140,
AT5G39024, MLP-300B, HPR3, AT2G34820, AGL8, KNAT1, AT1G70820, RAPTOR2, AT1G75388, XTH1, THY-2, AT2G24530, AT1G38140, AT1G65870, AT4G07862, EXO70F1, GA2OX8, AT1G69650, AT1G47370, J2, AT1G36960, PGR7, MSRB2, ELI3-2, CRC,
AT3G26930, AT5G39600, AT3G57460, AT1G02305, NAC083, HAP13, PIP3, MYB42, AT4G11860, AT3G61690, AT5G53144, ARI15, AT1G47655, AT4G36925, AT5G41130, FLA13, WSD1, AT1G04000, AT5G26749, emb2458, LNG2, AT2G34140, SAUR15, WRKY21, PIRL2,
MYB78, AT4G24015, AT2G16980, AT5G18260, DREB1A, AT2G09880, AT2G06860, CYP71B16, AT3G42433, AT3G07840, AT5G63620, AT2G21780, AT1G66180, FUT6, HSP91, AGP41, AT3G47190, IPK1, MIR823, NST-K1, AT3G22710, AT3G30800, WNK1, MS1, AT5G41400,
CRR6, AT5G40810, AT1G12100, AT3G49330, AT4G08053, AT4G26990, AT3G14250, AT2G40530, AT3G62529, AT1G60730, LCR36, AT5G34810, AT4G15390, AT5G48790, TPS12, AT1G55045, AT2G27775, AT2G31220, AT4G35987, AT4G01170, AT2G29660, AT1G65180, AT5G64735, AVP1, AT1G60410,
AT2G03010, PLA2A, KRP2, MUM4, AT2G04795, AT3G24450, AT5G14105, TRM27, AT1G04880, AT3G42160, AT4G22470, CDPK1, SDP6, AT4G26210, IAA7, AT5G45790, AT5G52882, DCF, RABG3d, AT5G06260, SDG4, AT1G57740, AT3G59068, AT1G33600, RR24,
AT5G44830, GID1C, AT1G32583, AT1G21660, AT3G46585, ROPGAP3, AT4G11990, AT5G28535, AT4G02090, AZG2, WRKY70, MAN5, AT4G04392, CYP705A9, AT5G53770, MYB24, AT5G56310, AT5G53720, FUT3, RFR1, AT5G45560, AT3G22240, CUC1, PTAC16, AT3G19035,
AT3G11680, MIR159a, WRKY41, AT5G64980, RALFL15, MLO14, AT3G02242, AT3G29037, AT3G11964, AT3G49450, AT5G13340, AT5G21535, AT5G16453, DER1, AT1G03890, FRUCT5, AT2G19410, AT1G06610, CYP71A21, AT2G05020, AT2G22795, AT4G22060, AT4G22650, BRU6, AT1G54930,
AT1G51000, AT5G13980, AtIPCS2, AT3G15700, MYB13, AT1G48330, AT5G49870, FAR1, RTFL2, TPPG, PME61, AT2G11502, SAG21, NRT1.1, AT3G24510, TUA5, AT2G04680, AT1G25886, COR314-TM2, BOR1, ADH1, AT1G08580, AT3G29633, AT2G45290, HSFC1,
AT5G53540, AGL80, AT1G57790, NET1B, AT1G32172, AT2G23755, AT3G42310, ABCB4, AT4G36520, AT3G29634, AT1G73630, AT4G16150, PUB45, AT2G39960, PUM13, AT1G53110, AT1G66475, AT1G30080, SUC2, AT3G42710, AT3G42886, WRKY67, GA2OX2, AT5G38100, AT4G17765,
AT3G50040, ABCG25, AT3G18282, AT1G07175, FWA, LPP3, CYP71A25, AT5G44580, AT3G27835, AT1G61150, AHG1, AT4G38225, AT5G03550, ATG8B, AT4G19500, AT5G46645, AT5G10130, AT5G23110, AT5G32470, AT4G16770, AT5G47620, GLN1;4, AT4G08136, RMA1, AT4G32950,
AT3G62988, PDE338, EMB3142, RKD1, AT1G64355, AT1G24270, HB34, WRKY69, NET4B, AT3G13120, AT5G35603, AT5G55640, ACLA-1, AT5G15750, EDA16, FRI, AT1G49750, MYB102, ML1, AT1G55880, AT5G48860, AT2G25730, AT1G77682, AT2G26720, AT5G01230,
AT5G52030, AT2G42290, GSTZ2, AST91, AT1G20370, AT2G33960, AT1G77530, AT1G63240, AT1G35980, AT5G18420, AT3G54520, AT3G15359, AT5G39570, AT1G54410, AT3G25260, MSH2, AT3G32966, AT5G41420, AT5G65180, AT4G17680, AT1G33770, ROPGEF3, AT5G20110, AT1G31850, ERF11,
FMO GS-OX2, MLP43, FUT4, AT4G14695, CAD5, RAC10, AGL71, AT4G03728, AT4G03695, GolS7, CH1, SKS6, PP2C52, SCL8, ARF10, DRIP1, AT5G38960, AT3G30147, AT5G55855, MYB120, AT2G45590, AT4G08094, AT5G14710, BGLU32, HCF106
